Organism: Homo sapiens
Source: miEAA, GO Annotations mature

microRNAs (1):
- hsa-miR-1-3p

microRNA set: positive regulation of cardiac muscle contraction (GO:0060452)
